TPI1
Homo sapiens, miEAA, NPInter mature

microRNAs (32):
- hsa-miR-1255a
- hsa-miR-1255b-5p
- hsa-miR-125a-3p
- hsa-miR-1260a
- hsa-miR-1260b
- hsa-miR-1281
- hsa-miR-1293
- hsa-miR-18a-3p
- hsa-miR-193b-3p
- hsa-miR-2114-3p
- hsa-miR-218-1-3p
- hsa-miR-300
- hsa-miR-3153
- hsa-miR-3154
- hsa-miR-3157-5p
- hsa-miR-3177-3p
- hsa-miR-320b
- hsa-miR-331-3p
- hsa-miR-425-3p
- hsa-miR-4297
- hsa-miR-499a-3p
- hsa-miR-513b-5p
- hsa-miR-545-3p
- hsa-miR-552-3p
- hsa-miR-564
- hsa-miR-582-3p
- hsa-miR-589-3p
- hsa-miR-605-5p
- hsa-miR-615-3p
- hsa-miR-760
- hsa-miR-876-3p
- hsa-miR-885-3p
